# neddylation pathway

Organism: Rattus norvegicus
Source: Rat Genome Database Pathway Ontology annotations
Evidence codes: IMP mutant phenotype; ISO sequence orthology; ISS sequence or structural similarity

A pathway of protein modification via conjugation with Nedd8 - a ubiquitin-like protein. All Nedd8 targets appear to be members of the cullin family. Cullins participate in the assembly of various E3 ligase complexes. The neddylation pathway is important for embryogenesis and cell cycle control in metazoa, embryonic development in animals.

Genes annotated directly (12):
- Nae1 (NEDD8 activating enzyme E1 subunit 1): ISO PMID:9694792
- Rbx1 (ring-box 1): ISS PMID:15966899
- Cand1 (cullin-associated and neddylation-dissociated 1): ISS PMID:15209382
- Cul7 (cullin 7): ISO PMID:15021886
- Ube2m (ubiquitin-conjugating enzyme E2M): ISS PMID:15694336
- Nedd8 (NEDD8 ubiquitin like modifier): ISS PMID:15180522
- Cul1 (cullin 1): ISS PMID:10772955
- Cul2 (cullin 2): ISS PMID:11818338
- Uba3 (ubiquitin-like modifier activating enzyme 3): IMP PMID:11818503
- Cul5 (cullin 5): ISS PMID:15021886
- Cul3 (cullin 3): ISS PMID:12781129
- Nub1 (negative regulator of ubiquitin-like proteins 1): ISS PMID:15209382

Identifier: PW:0000435
Parent terms: is a protein modification pathway via conjugation with ubiquitin and ubiqutin-like molecules
